Organism: Homo sapiens
Source: miEAA, GO Annotations indirect mature

microRNAs (1):
hsa-miR-34a-5p

microRNA set: response to carbohydrate (GO:0009743)
